# GO0010719 negative regulation of epithelial to mesenchymal transition

Organism: Homo sapiens
Source: miEAA, miRWalk GO mature

microRNAs (29):
- hsa-miR-98-5p
- hsa-let-7a-5p
- hsa-miR-103a-3p
- hsa-miR-9-5p
- hsa-miR-15b-5p
- hsa-miR-335-5p
- hsa-miR-216a-5p
- hsa-miR-215-5p
- hsa-miR-29a-3p
- hsa-miR-25-3p
- hsa-miR-92a-3p
- hsa-miR-21-5p
- hsa-miR-192-5p
- hsa-let-7f-5p
- hsa-miR-26b-5p
- hsa-miR-125b-5p
- hsa-miR-101-3p
- hsa-let-7b-5p
- hsa-miR-193b-3p
- hsa-miR-197-3p
- hsa-miR-218-5p
- hsa-miR-338-3p
- hsa-miR-124-3p
- hsa-miR-181a-5p
- hsa-miR-16-5p
- hsa-miR-18a-3p
- hsa-miR-340-3p
- hsa-miR-217-5p
- hsa-miR-100-5p
